Organism: Escherichia coli K-12
Source: Gene Ontology annotations
Aspect: biological process
Evidence codes: IBA biological aspect of ancestor; IDA direct assay; IMP mutant phenotype

Genes annotated directly (4):
- apaH (diadenosine tetraphosphatase): involved in, IDA PMID:31178354; IMP PMID:31178354; IBA
- pphA (phosphoprotein phosphatase 1): involved in, IBA
- pphB (phosphoprotein phosphatase 2): involved in, IBA
- rppH (RNA pyrophosphohydrolase): involved in, IDA PMID:31178354; IMP PMID:31178354

Further genes annotated to more specific terms (1):
nudC

GO term: RNA decapping
Cleavage of the 5'-cap of an RNA.
Identifier: GO:0110154
Parent terms: is a RNA metabolic process
Child terms with annotated genes: NAD-cap decapping (2); mRNA methylguanosine-cap decapping (1)
